# persistent hyperplastic primary vitreous

Organism: Homo sapiens
Source: Rat Genome Database disease ontology annotations
Evidence codes: IAGP association of genotype and phenotype; ISO sequence orthology

A developmental vitreous disease that is characterized by leukocoria, strabismus and vision loss, caused by failure of primary vitreous and hyaloid vasculature to regress during embryological development.

Genes annotated directly (8):
- CDKN2A (cyclin dependent kinase inhibitor 2A): ISO PMID:16620915
- CTC1 (CST telomere replication complex component 1): IAGP from ClinVar PMID:22899577
- CTNNB1 (catenin beta 1): IAGP from ClinVar PMID:25741868
- KIF11 (kinesin family member 11): IAGP from ClinVar PMID:25741868
- LRP5 (LDL receptor related protein 5): IAGP from ClinVar PMID:11719191
- MIP (major intrinsic protein of lens fiber): IAGP from ClinVar PMID:17893667
- PAX6 (paired box 6): ISO PMID:19345209
- PCLO (piccolo presynaptic cytomatrix protein): IAGP from ClinVar PMID:25741868

Further genes annotated to more specific terms (2):
ATOH7, TSPAN12

Identifier: DOID:0060282
Synonyms: persistent fetal vasculature syndrome; persistent hyaloid arteries; Persistent Hyaloid Artery; persistent hyaloid vasculature; persistent hyaloid vasculatures
Parent terms: is a Eye Abnormalities; is a vitreous disease
Child terms with annotated genes: Persistent Hyperplastic Primary Vitreous, Autosomal Recessive (2)
